Organism: Bos taurus
Source: Gene Ontology annotations
Aspect: molecular function
Evidence codes: IBA biological aspect of ancestor

Genes annotated directly (1):
- IL13 (interleukin 13): enables, IBA

GO term: interleukin-13 receptor binding
Binding to an interleukin-13 receptor.
Identifier: GO:0005144
Parent terms: is a cytokine receptor binding
